Organism: Mus musculus
Source: miEAA, GO Annotations indirect mature

microRNAs (34):
- mmu-let-7i-5p
- mmu-miR-1194
- mmu-miR-1195
- mmu-miR-142a-3p
- mmu-miR-146a-5p
- mmu-miR-15a-5p
- mmu-miR-181b-5p
- mmu-miR-1928
- mmu-miR-19b-3p
- mmu-miR-201-5p
- mmu-miR-221-3p
- mmu-miR-222-3p
- mmu-miR-223-3p
- mmu-miR-23a-3p
- mmu-miR-27a-3p
- mmu-miR-298-5p
- mmu-miR-3089-5p
- mmu-miR-340-5p
- mmu-miR-342-3p
- mmu-miR-344d-3p
- mmu-miR-344e-3p
- mmu-miR-34b-5p
- mmu-miR-376c-3p
- mmu-miR-377-3p
- mmu-miR-410-3p
- mmu-miR-410-5p
- mmu-miR-466l-3p
- mmu-miR-467a-5p
- mmu-miR-503-5p
- mmu-miR-665-3p
- mmu-miR-706
- mmu-miR-709
- mmu-miR-804
- mmu-miR-98-5p

microRNA set: positive regulation of apoptotic DNA fragmentation (GO:1902512)
